Disease: Raynaud disease
Species: Rattus norvegicus
Database: Alliance of Genome Resources disease annotations
Description: A peripheral vascular disease that is characterized by bilateral Raynaud phenomenon, the abrupt onset of digital paleness or cyanosis in response to cold exposure or stress.
Identifier: DOID:10300
Synonyms: hereditary cold fingers; Raynaud's disease; Raynaud's syndrome; Raynaud phenomenon; Raynauds disease
Parent terms: is a peripheral vascular disease
Child terms with annotated genes: CREST syndrome (2)
Evidence codes: IEA electronic annotation

Associated genes (5):
- Cat (catalase): marker via orthology, IEA based on CAT (Hsa)
- Ctss (cathepsin S): marker via orthology, IEA based on CTSS (Hsa)
- Hnrnpk (heterogeneous nuclear ribonucleoprotein K): implicated via orthology, IEA based on HNRNPK (Hsa)
- Hnrnpk-ps1 (heterogeneous nuclear ribonucleoprotein K, pseudogene 1): implicated via orthology, IEA based on HNRNPK (Hsa)
- LOC100359916 (heterogeneous nuclear ribonucleoprotein K-like): implicated via orthology, IEA based on HNRNPK (Hsa)

Further genes annotated to more specific terms (2):
- Cenpc (centromere protein C)
- Fbn1 (fibrillin 1)
